MASP2 Deficiency
Rattus norvegicus, Rat Genome Database disease ontology annotations

Identifier: DOID:9002347
Synonyms: IMMUNODEFICIENCY DUE TO MASP-2 DEFICIENCY; LCAPD2; LECTIN COMPLEMENT ACTIVATION PATHWAY, DEFECT IN, 2; MASP2-RELATED CONDITION
Parent terms: is a Lectin Complement Activation Pathway Defects
Evidence codes: ISO sequence orthology

Genes annotated directly (1):
- Masp2 (MBL associated serine protease 2): ISO from CTD; ISO from OMIM; ISO from ClinVar PMID:12904520
